Organism: Drosophila melanogaster
Source: Gene Ontology annotations
Aspect: biological process
Evidence codes: IBA biological aspect of ancestor; IEA electronic annotation; IMP mutant phenotype; ISS sequence or structural similarity; NAS non-traceable author statement

Genes annotated directly (18):
- IFT57 (Intraflagellar transport 57): involved in, NAS PMID:15137945
- Oseg5 (Outer segment 5): involved in, NAS PMID:15137945
- IFT46 (Intraflagellar transport 46): involved in, NAS PMID:15137945
- Cluap1 (Clusterin associated protein 1): involved in, NAS PMID:15137945
- IFT54 (Intraflagellar transport 54): involved in, NAS PMID:15137945
- Oseg4 (Outer segment 4): involved in, NAS PMID:15137945; IBA
- IFT20 (Intraflagellar transport 20): involved in, NAS PMID:15137945
- Ttc30 (Tetratricopeptide repeat domain 30): involved in, NAS PMID:15137945
- IFT52 (Intraflagellar transport 52): involved in, NAS PMID:15137945
- IFT43 (Intraflagellar transport 43): involved in, NAS PMID:15137945; ISS; IBA
- Oseg6 (Outer segment 6): involved in, NAS PMID:15137945; IEA; IBA
- btv (beethoven): involved in, IMP PMID:19097904; IBA
- nompB (no mechanoreceptor potential B): involved in, NAS PMID:15137945
- Oseg2 (Outer segment 2): involved in, NAS PMID:15137945
- rempA (reduced mechanoreceptor potential A): involved in, NAS PMID:15137945; IMP PMID:19097904; IBA
- Oseg1 (Outer segment 1): involved in, NAS PMID:15137945; IMP PMID:19097904; IBA
- Ttc26 (Tetratricopeptide repeat domain 26): involved in, NAS PMID:15137945
- CG3769 (uncharacterized protein): involved in, IEA; IBA

Complexes and other annotated entities (2):
- Intraflagellar transport complex A: involved in, NAS PMID:15137945
- Intraflagellar transport complex B: involved in, NAS PMID:15137945

GO term: intraciliary retrograde transport
The directed movement of large protein complexes along microtubules from the tip of a cilium (also called flagellum) toward the cell body, mediated by motor proteins.
Identifier: GO:0035721
Synonyms: intraflagellar retrograde transport
Parent terms: is a intraciliary transport
